Gene list: rnd3
Organism: Homo sapiens
Source: Harmonizome dataset GeneRIF Biological Term Annotations
Set type: biological term
Association: gene-biological term associations from literature-supported statements describing functions of genes
Measurement: association by literature curation
Rho family GTPase 3. This gene encodes a protein which is a member of the small GTPase protein superfamily. The encoded protein binds only GTP but has no GTPase activity, and appears to act as a negative regulator of cytoskeletal organization leading to loss of adhesion. Multiple alternatively spliced variants, encoding the same protein, have been identified. [provided by RefSeq, Dec 2011] (NCBI Entrez Gene Database, 390)

Genes (16):
- PRAG1 (PEAK1 related, kinase-activating pseudokinase 1)
- YWHAZ (tyrosine 3-monooxygenase/tryptophan 5-monooxygenase activation protein zeta)
- PARD6A (par-6 family cell polarity regulator alpha)
- CDKN1B (cyclin dependent kinase inhibitor 1B)
- FOXD3 (forkhead box D3)
- MIR200B (microRNA 200b)
- RND1 (Rho family GTPase 1)
- RND3 (Rho family GTPase 3)
- TLE5 (TLE family member 5, transcriptional modulator)
- RND2 (Rho family GTPase 2)
- RHOA (ras homolog family member A)
- NOTCH1 (notch receptor 1)
- SNRPE (small nuclear ribonucleoprotein polypeptide E)
- CCND1 (cyclin D1)
- ARHGAP35 (Rho GTPase activating protein 35)
- JUP (junction plakoglobin)
